Organism: Drosophila melanogaster
Source: FlyEnrichr library GO Biological Process 2018
Set type: genes annotated to a Gene Ontology biological process

Genes (9):
Cyp12d1-d, Cyp12d1-p, Cyp6a2, Cyp6g1, Cyp6g2, Cyp6t1, Cyp6t3, Cyp6v1, Cyp6w1

Set: response to DDT (GO:0046680)
